TMEM241
Homo sapiens, miEAA, miRTarBase mature

microRNAs (54):
hsa-let-7a-5p, hsa-miR-122b-3p, hsa-miR-129-5p, hsa-miR-1915-3p, hsa-miR-21-3p, hsa-miR-24-3p, hsa-miR-369-3p, hsa-miR-374a-5p, hsa-miR-374b-5p, hsa-miR-3974, hsa-miR-4269, hsa-miR-4284, hsa-miR-4317, hsa-miR-4438, hsa-miR-4729, hsa-miR-5003-5p, hsa-miR-548a-5p, hsa-miR-548ab, hsa-miR-548ad-5p, hsa-miR-548ae-5p, hsa-miR-548ak, hsa-miR-548am-5p, hsa-miR-548ap-5p, hsa-miR-548aq-5p, hsa-miR-548ar-5p,
hsa-miR-548as-5p, hsa-miR-548au-5p, hsa-miR-548av-5p, hsa-miR-548ay-5p, hsa-miR-548b-5p, hsa-miR-548bb-5p, hsa-miR-548c-5p, hsa-miR-548d-5p, hsa-miR-548h-5p, hsa-miR-548i, hsa-miR-548j-5p, hsa-miR-548k, hsa-miR-548l, hsa-miR-548o-5p, hsa-miR-548w, hsa-miR-548y, hsa-miR-5582-5p, hsa-miR-559, hsa-miR-5692b, hsa-miR-5692c, hsa-miR-5696, hsa-miR-579-3p, hsa-miR-664b-3p, hsa-miR-6715b-5p, hsa-miR-6764-5p,
hsa-miR-6853-3p, hsa-miR-7113-5p, hsa-miR-7151-3p, hsa-miR-8054
